Organism: Macaca mulatta
Source: Gene Ontology annotations
Aspect: biological process
Evidence codes: IEA electronic annotation

Genes annotated directly: involved in, IEA (6):
- ARRB2 (arrestin beta 2)
- GPR45 (G protein-coupled receptor 45)
- IFT122 (intraflagellar transport 122)
- IFT140 (intraflagellar transport 140)
- WDR19 (WD repeat domain 19)
- WDR35 (WD repeat domain 35)

Further genes annotated to more specific terms (5):
ARL13A, ARL13B, BBIP1, PCARE, SPATA7

GO term: protein localization to non-motile cilium
A process in which a protein is transported to, or maintained in, a location within a non-motile cilium.
Identifier: GO:0097499
Parent terms: is a protein localization to cilium
Child terms with annotated genes: receptor localization to non-motile cilium (3); protein localization to photoreceptor outer segment (2); protein localization to photoreceptor connecting cilium (1)
